Organism: Schizosaccharomyces pombe
Source: Gene Ontology annotations
Aspect: biological process
Evidence codes: IEA electronic annotation; IGI genetic interaction; IMP mutant phenotype

Genes annotated directly (7):
- agn2 (glucan endo-1,3-alpha-glucosidase Agn2): involved in, IGI with fus1 PMID:25825517; IEA
- eng2 (endo-1,3(4)-beta-glucanase): involved in, IGI with fus1 PMID:25825517; IEA
- exg1 (cell wall glucan 1,6-beta-glucosidase Exg1): involved in, IGI with fus1 PMID:25825517
- exg2 (glucan glucosidase exg2): involved in, IGI with fus1 PMID:25825517
- eng1 (cell septum surface endo-1,3-beta-glucanase Eng1): involved in, IMP PMID:25825517; IEA
- agn1 (cell wall glucan endo-1,3-alpha-glucosidase Agn1): involved in, IGI with fus1 PMID:25825517; IEA
- exg3 (cell wall glucan 1,3-beta-glucosidase Exg3): involved in, IGI with fus1 PMID:25825517

GO term: mating projection tip cell wall disassembly
Any fungal-type cell wall disassembly that is involved in conjugation with cellular fusion, where the cell wall is locally disassembled to enable conjugation with cellular fusion.
Identifier: GO:1904541
Synonyms: fungal-type cell wall disassembly involved in conjugation with cellular fusion
Parent terms: is a fungal-type cell wall disassembly; part of conjugation with cellular fusion
